Organism: Homo sapiens
Source: miEAA, miRPathDB Reactome mature

microRNAs (9):
- hsa-miR-409-5p
- hsa-miR-8080
- hsa-miR-6816-3p
- hsa-miR-625-3p
- hsa-miR-148a-3p
- hsa-miR-1287-5p
- hsa-miR-103a-3p
- hsa-miR-186-5p
- hsa-miR-1-3p

microRNA set: Cooperation of PDCL (PhLP1) and TRiC/CCT in G-protein beta folding
